# galactokinase activity

Organism: Arabidopsis thaliana
Source: Gene Ontology annotations
Aspect: molecular function
Evidence codes: IBA biological aspect of ancestor; IDA direct assay; IEA electronic annotation; IGI genetic interaction

Catalysis of the reaction: D-galactose + ATP = alpha-D-galactose 1-phosphate + ADP + 2 H+.

Genes annotated directly (3):
- ARA1 (arabinose kinase): enables, IBA
- AT3G42850 (Mevalonate/galactokinase family protein): enables, IBA
- GALK (Mevalonate/galactokinase family protein): enables, IDA PMID:10344205; IDA PMID:19509290; IGI with SGD:S000000224 PMID:9225860; IEA; 1 more

Shown not to apply (2):
- GLCAK (glucuronokinase G): enables, IDA PMID:19951951
- GalAK (galacturonic acid kinase): enables, IDA PMID:19509290

Identifier: GO:0004335
Parent terms: is a phosphotransferase activity, alcohol group as acceptor; is a carbohydrate kinase activity
